Organism: Rattus norvegicus
Source: miEAA, GO Annotations indirect mature

microRNAs (1):
- rno-miR-1-3p

microRNA set: response to unfolded protein (GO:0006986)
